Organism: Homo sapiens
Source: Probes & Drugs

Targets (5):
- KDM4E (lysine demethylase 4E): biochemical pActivity 4.9
- KMT2A (lysine methyltransferase 2A): biochemical pActivity 4.55
- MEN1 (menin 1): biochemical pActivity 4.55
- MAPT (microtubule associated protein tau): biochemical pActivity 4.7
- M1AAP: biochemical pActivity 4.02

Compound: GI-570261
